Compound: VOLASERTIB
Species: Homo sapiens
Database: Probes & Drugs

Targets (10):
- PLK2 (polo like kinase 2): biochemical pActivity 8.3
- PLK1 (polo like kinase 1): inhibitor; biochemical pActivity 9.06; cellular pActivity 8.6; drug target
- CAMKK2 (calcium/calmodulin dependent protein kinase kinase 2): biochemical pActivity 6.71
- NEK3 (NIMA related kinase 3): biochemical pActivity 5.53
- PDXK (pyridoxal kinase): biochemical pActivity 6.54
- BRD4 (bromodomain containing 4): biochemical pActivity 7.01; cellular pActivity 6.77
- WEE1 (WEE1 G2 checkpoint kinase): cellular pActivity 5.49
- PTK2 (protein tyrosine kinase 2): biochemical pActivity 6.22
- PLK3 (polo like kinase 3): biochemical pActivity 7.25
- BRDT (bromodomain testis associated): cellular pActivity 5.99
